GO term: negative regulation of protein localization to nucleolus
Species: Gallus gallus
Database: Gene Ontology annotations
Description: Any process that stops, prevents or reduces the frequency, rate or extent of protein localization to nucleolus.
Identifier: GO:1904750
Synonyms: down regulation of protein localisation in nucleolus; down regulation of protein localisation to nucleolus; down regulation of protein localization in nucleolus; down regulation of protein localization to nucleolus; down-regulation of protein localisation in nucleolus; down-regulation of protein localisation to nucleolus
Parent terms: is a negative regulation of protein localization to nucleus; is a regulation of protein localization to nucleolus
Regulates: negatively regulates protein localization to nucleolus
Aspect: biological process
Evidence codes: IEA electronic annotation

Genes annotated directly (1):
- POLR1A (RNA polymerase I subunit A): involved in, IEA
